microvesicle
Homo sapiens, miEAA, RNALocate mature

microRNAs (873):
hsa-let-7a-2-3p, hsa-let-7a-3p, hsa-let-7a-5p, hsa-let-7b-3p, hsa-let-7b-5p, hsa-let-7c-3p, hsa-let-7c-5p, hsa-let-7d-3p, hsa-let-7d-5p, hsa-let-7e-3p, hsa-let-7e-5p, hsa-let-7f-1-3p, hsa-let-7f-2-3p, hsa-let-7f-5p, hsa-let-7g-3p, hsa-let-7g-5p, hsa-let-7i-3p, hsa-let-7i-5p, hsa-miR-1-3p, hsa-miR-100-3p, hsa-miR-100-5p, hsa-miR-101-3p, hsa-miR-103a-2-5p, hsa-miR-103a-3p, hsa-miR-105-5p,
hsa-miR-106a-5p, hsa-miR-106b-3p, hsa-miR-106b-5p, hsa-miR-107, hsa-miR-10a-3p, hsa-miR-10a-5p, hsa-miR-10b-3p, hsa-miR-10b-5p, hsa-miR-1180-3p, hsa-miR-1185-1-3p, hsa-miR-1185-2-3p, hsa-miR-1185-5p, hsa-miR-1197, hsa-miR-122-5p, hsa-miR-1224-5p, hsa-miR-1226-5p, hsa-miR-1227-5p, hsa-miR-1228-5p, hsa-miR-122b-5p, hsa-miR-1236-5p, hsa-miR-124-3p, hsa-miR-124-5p, hsa-miR-1244, hsa-miR-1246, hsa-miR-1247-3p,
hsa-miR-1247-5p, hsa-miR-1248, hsa-miR-1255a, hsa-miR-125a-3p, hsa-miR-125a-5p, hsa-miR-125b-1-3p, hsa-miR-125b-2-3p, hsa-miR-125b-5p, hsa-miR-126-3p, hsa-miR-126-5p, hsa-miR-1260a, hsa-miR-1260b, hsa-miR-1262, hsa-miR-1266-5p, hsa-miR-1268a, hsa-miR-1268b, hsa-miR-1269b, hsa-miR-127-3p, hsa-miR-127-5p, hsa-miR-1270, hsa-miR-1271-3p, hsa-miR-1271-5p, hsa-miR-1273c, hsa-miR-1273h-5p, hsa-miR-1275,
hsa-miR-1276, hsa-miR-1277-3p, hsa-miR-1277-5p, hsa-miR-1278, hsa-miR-128-1-5p, hsa-miR-128-3p, hsa-miR-1284, hsa-miR-1285-3p, hsa-miR-1285-5p, hsa-miR-1287-5p, hsa-miR-1289, hsa-miR-129-1-3p, hsa-miR-129-2-3p, hsa-miR-129-5p, hsa-miR-1290, hsa-miR-1291, hsa-miR-1292-5p, hsa-miR-1293, hsa-miR-1294, hsa-miR-1295a, hsa-miR-1296-5p, hsa-miR-1298-5p, hsa-miR-1299, hsa-miR-1301-3p, hsa-miR-1303,
hsa-miR-1304-3p, hsa-miR-1304-5p, hsa-miR-1306-3p, hsa-miR-1306-5p, hsa-miR-1307-3p, hsa-miR-1307-5p, hsa-miR-130a-3p, hsa-miR-130b-3p, hsa-miR-130b-5p, hsa-miR-132-3p, hsa-miR-132-5p, hsa-miR-1323, hsa-miR-133a-3p, hsa-miR-133a-5p, hsa-miR-133b, hsa-miR-134-5p, hsa-miR-1343-3p, hsa-miR-135a-3p, hsa-miR-135a-5p, hsa-miR-135b-3p, hsa-miR-135b-5p, hsa-miR-136-3p, hsa-miR-136-5p, hsa-miR-137-3p, hsa-miR-138-1-3p,
hsa-miR-138-5p, hsa-miR-139-3p, hsa-miR-139-5p, hsa-miR-140-3p, hsa-miR-140-5p, hsa-miR-141-3p, hsa-miR-141-5p, hsa-miR-142-3p, hsa-miR-142-5p, hsa-miR-143-3p, hsa-miR-143-5p, hsa-miR-144-3p, hsa-miR-144-5p, hsa-miR-145-3p, hsa-miR-145-5p, hsa-miR-1468-5p, hsa-miR-146a-3p, hsa-miR-146a-5p, hsa-miR-146b-3p, hsa-miR-146b-5p, hsa-miR-147b-3p, hsa-miR-148a-3p, hsa-miR-148a-5p, hsa-miR-148b-3p, hsa-miR-148b-5p,
hsa-miR-149-3p, hsa-miR-149-5p, hsa-miR-150-3p, hsa-miR-150-5p, hsa-miR-151a-3p, hsa-miR-151a-5p, hsa-miR-151b, hsa-miR-152-3p, hsa-miR-152-5p, hsa-miR-153-3p, hsa-miR-1538, hsa-miR-154-3p, hsa-miR-154-5p, hsa-miR-155-3p, hsa-miR-155-5p, hsa-miR-15a-5p, hsa-miR-15b-3p, hsa-miR-15b-5p, hsa-miR-16-1-3p, hsa-miR-16-2-3p, hsa-miR-16-5p, hsa-miR-17-3p, hsa-miR-17-5p, hsa-miR-181a-2-3p, hsa-miR-181a-3p,
hsa-miR-181a-5p, hsa-miR-181b-3p, hsa-miR-181b-5p, hsa-miR-181c-3p, hsa-miR-181c-5p, hsa-miR-181d-3p, hsa-miR-181d-5p, hsa-miR-182-5p, hsa-miR-183-3p, hsa-miR-183-5p, hsa-miR-184, hsa-miR-185-3p, hsa-miR-185-5p, hsa-miR-186-3p, hsa-miR-186-5p, hsa-miR-187-3p, hsa-miR-187-5p, hsa-miR-188-3p, hsa-miR-188-5p, hsa-miR-18a-3p, hsa-miR-18a-5p, hsa-miR-18b-5p, hsa-miR-1908-3p, hsa-miR-1908-5p, hsa-miR-190a-5p,
hsa-miR-190b-5p, hsa-miR-191-3p, hsa-miR-191-5p, hsa-miR-1910-3p, hsa-miR-1910-5p, hsa-miR-192-3p, hsa-miR-192-5p, hsa-miR-193a-3p, hsa-miR-193a-5p, hsa-miR-193b-3p, hsa-miR-193b-5p, hsa-miR-194-3p, hsa-miR-194-5p, hsa-miR-195-3p, hsa-miR-195-5p, hsa-miR-196a-3p, hsa-miR-196a-5p, hsa-miR-196b-5p, hsa-miR-197-3p, hsa-miR-197-5p, hsa-miR-199a-3p, hsa-miR-199a-5p, hsa-miR-199b-3p, hsa-miR-199b-5p, hsa-miR-19a-3p,
hsa-miR-19b-1-5p, hsa-miR-19b-3p, hsa-miR-200a-3p, hsa-miR-200a-5p, hsa-miR-200b-3p, hsa-miR-200b-5p, hsa-miR-200c-3p, hsa-miR-202-5p, hsa-miR-203a-3p, hsa-miR-203a-5p, hsa-miR-203b-3p, hsa-miR-204-3p, hsa-miR-204-5p, hsa-miR-205-5p, hsa-miR-206, hsa-miR-208b-3p, hsa-miR-20a-3p, hsa-miR-20a-5p, hsa-miR-20b-5p, hsa-miR-21-3p, hsa-miR-21-5p, hsa-miR-210-3p, hsa-miR-210-5p, hsa-miR-211-5p, hsa-miR-2110,
hsa-miR-2113, hsa-miR-2115-3p, hsa-miR-2116-3p, hsa-miR-212-3p, hsa-miR-212-5p, hsa-miR-214-3p, hsa-miR-214-5p, hsa-miR-215-3p, hsa-miR-215-5p, hsa-miR-216b-5p, hsa-miR-217-5p, hsa-miR-218-2-3p, hsa-miR-218-5p, hsa-miR-219a-1-3p, hsa-miR-219a-2-3p, hsa-miR-219a-5p, hsa-miR-22-3p, hsa-miR-22-5p, hsa-miR-221-3p, hsa-miR-221-5p, hsa-miR-222-3p, hsa-miR-222-5p, hsa-miR-223-3p, hsa-miR-223-5p, hsa-miR-224-3p,
hsa-miR-224-5p, hsa-miR-2276-3p, hsa-miR-2277-3p, hsa-miR-2277-5p, hsa-miR-2355-3p, hsa-miR-2355-5p, hsa-miR-23a-3p, hsa-miR-23a-5p, hsa-miR-23b-3p, hsa-miR-23b-5p, hsa-miR-23c, hsa-miR-24-1-5p, hsa-miR-24-2-5p, hsa-miR-24-3p, hsa-miR-2467-5p, hsa-miR-25-3p, hsa-miR-25-5p, hsa-miR-2682-5p, hsa-miR-26a-1-3p, hsa-miR-26a-2-3p, hsa-miR-26a-5p, hsa-miR-26b-3p, hsa-miR-26b-5p, hsa-miR-27a-3p, hsa-miR-27a-5p,
hsa-miR-27b-3p, hsa-miR-27b-5p, hsa-miR-28-3p, hsa-miR-28-5p, hsa-miR-296-3p, hsa-miR-296-5p, hsa-miR-299-3p, hsa-miR-299-5p, hsa-miR-29a-3p, hsa-miR-29a-5p, hsa-miR-29b-1-5p, hsa-miR-29b-2-5p, hsa-miR-29b-3p, hsa-miR-29c-3p, hsa-miR-29c-5p, hsa-miR-301a-3p, hsa-miR-301a-5p, hsa-miR-301b-3p, hsa-miR-302a-5p, hsa-miR-3064-5p, hsa-miR-3065-3p, hsa-miR-3065-5p, hsa-miR-3074-3p, hsa-miR-3074-5p, hsa-miR-30a-3p,
hsa-miR-30a-5p, hsa-miR-30b-3p, hsa-miR-30b-5p, hsa-miR-30c-1-3p, hsa-miR-30c-2-3p, hsa-miR-30c-5p, hsa-miR-30d-3p, hsa-miR-30d-5p, hsa-miR-30e-3p, hsa-miR-30e-5p, hsa-miR-31-3p, hsa-miR-31-5p, hsa-miR-3116, hsa-miR-3117-3p, hsa-miR-3120-3p, hsa-miR-3121-3p, hsa-miR-3125, hsa-miR-3126-5p, hsa-miR-3127-5p, hsa-miR-3129-3p, hsa-miR-3129-5p, hsa-miR-3130-3p, hsa-miR-3131, hsa-miR-3133, hsa-miR-3138,
hsa-miR-3141, hsa-miR-3143, hsa-miR-3144-3p, hsa-miR-3149, hsa-miR-3152-5p, hsa-miR-3154, hsa-miR-3155a, hsa-miR-3158-3p, hsa-miR-3160-3p, hsa-miR-3167, hsa-miR-3168, hsa-miR-3173-3p, hsa-miR-3174, hsa-miR-3175, hsa-miR-3176, hsa-miR-3177-3p, hsa-miR-3178, hsa-miR-3179, hsa-miR-3180, hsa-miR-3180-3p, hsa-miR-3180-5p, hsa-miR-3187-3p, hsa-miR-3190-3p, hsa-miR-3199, hsa-miR-32-3p,
hsa-miR-32-5p, hsa-miR-3200-3p, hsa-miR-3202, hsa-miR-320a-3p, hsa-miR-320b, hsa-miR-320c, hsa-miR-320d, hsa-miR-320e, hsa-miR-323a-3p, hsa-miR-323a-5p, hsa-miR-323b-3p, hsa-miR-324-3p, hsa-miR-324-5p, hsa-miR-326, hsa-miR-328-3p, hsa-miR-328-5p, hsa-miR-329-3p, hsa-miR-329-5p, hsa-miR-330-3p, hsa-miR-330-5p, hsa-miR-331-3p, hsa-miR-331-5p, hsa-miR-335-3p, hsa-miR-335-5p, hsa-miR-337-3p,
hsa-miR-337-5p, hsa-miR-338-3p, hsa-miR-338-5p, hsa-miR-339-3p, hsa-miR-339-5p, hsa-miR-33a-3p, hsa-miR-33a-5p, hsa-miR-33b-3p, hsa-miR-33b-5p, hsa-miR-340-3p, hsa-miR-340-5p, hsa-miR-342-3p, hsa-miR-342-5p, hsa-miR-345-3p, hsa-miR-345-5p, hsa-miR-34a-3p, hsa-miR-34a-5p, hsa-miR-34b-3p, hsa-miR-34c-3p, hsa-miR-34c-5p, hsa-miR-3605-3p, hsa-miR-3605-5p, hsa-miR-3609, hsa-miR-361-3p, hsa-miR-361-5p,
hsa-miR-3613-5p, hsa-miR-3614-5p, hsa-miR-3615, hsa-miR-3617-5p, hsa-miR-362-3p, hsa-miR-362-5p, hsa-miR-3622a-5p, hsa-miR-363-3p, hsa-miR-363-5p, hsa-miR-3648, hsa-miR-3651, hsa-miR-365a-3p, hsa-miR-365a-5p, hsa-miR-365b-3p, hsa-miR-365b-5p, hsa-miR-3661, hsa-miR-3664-3p, hsa-miR-3665, hsa-miR-3675-5p, hsa-miR-3677-3p, hsa-miR-3679-5p, hsa-miR-3681-5p, hsa-miR-3688-3p, hsa-miR-369-3p, hsa-miR-369-5p,
hsa-miR-3690, hsa-miR-3691-5p, hsa-miR-370-3p, hsa-miR-370-5p, hsa-miR-371a-3p, hsa-miR-371a-5p, hsa-miR-372-3p, hsa-miR-374a-3p, hsa-miR-374a-5p, hsa-miR-374b-3p, hsa-miR-374b-5p, hsa-miR-374c-5p, hsa-miR-375-3p, hsa-miR-376a-3p, hsa-miR-376a-5p, hsa-miR-376b-3p, hsa-miR-376b-5p, hsa-miR-376c-3p, hsa-miR-376c-5p, hsa-miR-377-3p, hsa-miR-377-5p, hsa-miR-378a-3p, hsa-miR-378a-5p, hsa-miR-378b, hsa-miR-378c,
hsa-miR-378d, hsa-miR-378f, hsa-miR-378g, hsa-miR-379-3p, hsa-miR-379-5p, hsa-miR-380-3p, hsa-miR-380-5p, hsa-miR-381-3p, hsa-miR-381-5p, hsa-miR-382-3p, hsa-miR-382-5p, hsa-miR-383-5p, hsa-miR-384, hsa-miR-3909, hsa-miR-3911, hsa-miR-3912-3p, hsa-miR-3913-5p, hsa-miR-3916, hsa-miR-3928-3p, hsa-miR-3929, hsa-miR-3934-5p, hsa-miR-3940-3p, hsa-miR-3940-5p, hsa-miR-3944-3p, hsa-miR-3960,
hsa-miR-409-3p, hsa-miR-409-5p, hsa-miR-410-3p, hsa-miR-410-5p, hsa-miR-411-3p, hsa-miR-411-5p, hsa-miR-412-3p, hsa-miR-412-5p, hsa-miR-421, hsa-miR-423-3p, hsa-miR-423-5p, hsa-miR-424-3p, hsa-miR-424-5p, hsa-miR-425-3p, hsa-miR-425-5p, hsa-miR-4254, hsa-miR-4273, hsa-miR-4286, hsa-miR-429, hsa-miR-431-3p, hsa-miR-431-5p, hsa-miR-432-3p, hsa-miR-432-5p, hsa-miR-4326, hsa-miR-433-3p,
hsa-miR-433-5p, hsa-miR-4421, hsa-miR-4423-3p, hsa-miR-4424, hsa-miR-4429, hsa-miR-4433b-3p, hsa-miR-4435, hsa-miR-4443, hsa-miR-4444, hsa-miR-4446-3p, hsa-miR-4448, hsa-miR-4449, hsa-miR-4454, hsa-miR-4463, hsa-miR-4466, hsa-miR-4467, hsa-miR-4470, hsa-miR-4473, hsa-miR-4474-3p, hsa-miR-4479, hsa-miR-4482-3p, hsa-miR-4485-3p, hsa-miR-4488, hsa-miR-449a, hsa-miR-449c-5p,
hsa-miR-4504, hsa-miR-4508, hsa-miR-450a-1-3p, hsa-miR-450a-5p, hsa-miR-450b-5p, hsa-miR-4510, hsa-miR-4511, hsa-miR-4516, hsa-miR-451a, hsa-miR-452-3p, hsa-miR-452-5p, hsa-miR-4521, hsa-miR-454-3p, hsa-miR-454-5p, hsa-miR-455-3p, hsa-miR-455-5p, hsa-miR-4645-3p, hsa-miR-4647, hsa-miR-4658, hsa-miR-4659a-3p, hsa-miR-4661-5p, hsa-miR-4664-3p, hsa-miR-4665-5p, hsa-miR-4666a-3p, hsa-miR-4667-5p,
hsa-miR-4669, hsa-miR-4674, hsa-miR-4677-3p, hsa-miR-4684-3p, hsa-miR-4690-3p, hsa-miR-4707-3p, hsa-miR-4707-5p, hsa-miR-4709-5p, hsa-miR-4716-3p, hsa-miR-4725-3p, hsa-miR-4728-3p, hsa-miR-4732-3p, hsa-miR-4732-5p, hsa-miR-4739, hsa-miR-4741, hsa-miR-4745-5p, hsa-miR-4746-5p, hsa-miR-4750-5p, hsa-miR-4755-3p, hsa-miR-4767, hsa-miR-4775, hsa-miR-4785, hsa-miR-4787-3p, hsa-miR-4800-5p, hsa-miR-4804-5p,
hsa-miR-483-3p, hsa-miR-483-5p, hsa-miR-484, hsa-miR-485-3p, hsa-miR-485-5p, hsa-miR-486-3p, hsa-miR-486-5p, hsa-miR-487a-3p, hsa-miR-487a-5p, hsa-miR-487b-3p, hsa-miR-487b-5p, hsa-miR-490-3p, hsa-miR-490-5p, hsa-miR-491-3p, hsa-miR-491-5p, hsa-miR-493-3p, hsa-miR-493-5p, hsa-miR-494-3p, hsa-miR-495-3p, hsa-miR-496, hsa-miR-497-5p, hsa-miR-499a-5p, hsa-miR-5001-3p, hsa-miR-5002-5p, hsa-miR-500a-3p,
hsa-miR-500a-5p, hsa-miR-500b-3p, hsa-miR-501-3p, hsa-miR-501-5p, hsa-miR-5010-3p, hsa-miR-5010-5p, hsa-miR-502-3p, hsa-miR-503-3p, hsa-miR-503-5p, hsa-miR-504-5p, hsa-miR-505-3p, hsa-miR-505-5p, hsa-miR-508-3p, hsa-miR-509-3p, hsa-miR-5094, hsa-miR-5100, hsa-miR-511-5p, hsa-miR-512-3p, hsa-miR-514a-3p, hsa-miR-517b-3p, hsa-miR-5187-5p, hsa-miR-518a-5p, hsa-miR-519d-3p, hsa-miR-520a-3p, hsa-miR-526b-5p,
hsa-miR-532-3p, hsa-miR-532-5p, hsa-miR-539-3p, hsa-miR-539-5p, hsa-miR-541-3p, hsa-miR-541-5p, hsa-miR-542-3p, hsa-miR-543, hsa-miR-545-5p, hsa-miR-548ah-3p, hsa-miR-548am-5p, hsa-miR-548aq-3p, hsa-miR-548ar-3p, hsa-miR-548ay-5p, hsa-miR-548az-5p, hsa-miR-548c-5p, hsa-miR-548d-5p, hsa-miR-548e-3p, hsa-miR-548f-3p, hsa-miR-548h-5p, hsa-miR-548i, hsa-miR-548j-3p, hsa-miR-548j-5p, hsa-miR-548k, hsa-miR-548l,
hsa-miR-548n, hsa-miR-548o-3p, hsa-miR-548p, hsa-miR-548q, hsa-miR-548s, hsa-miR-548t-5p, hsa-miR-548u, hsa-miR-548w, hsa-miR-548z, hsa-miR-549a-3p, hsa-miR-550a-3-5p, hsa-miR-550a-3p, hsa-miR-550a-5p, hsa-miR-551a, hsa-miR-551b-3p, hsa-miR-551b-5p, hsa-miR-552-3p, hsa-miR-552-5p, hsa-miR-5581-3p, hsa-miR-5585-3p, hsa-miR-5588-5p, hsa-miR-561-5p, hsa-miR-5680, hsa-miR-5699-3p, hsa-miR-5699-5p,
hsa-miR-574-3p, hsa-miR-574-5p, hsa-miR-576-3p, hsa-miR-576-5p, hsa-miR-577, hsa-miR-579-3p, hsa-miR-582-3p, hsa-miR-582-5p, hsa-miR-584-5p, hsa-miR-585-3p, hsa-miR-589-3p, hsa-miR-589-5p, hsa-miR-590-3p, hsa-miR-590-5p, hsa-miR-592, hsa-miR-597-3p, hsa-miR-598-3p, hsa-miR-6090, hsa-miR-6124, hsa-miR-6126, hsa-miR-6131, hsa-miR-615-3p, hsa-miR-615-5p, hsa-miR-616-5p, hsa-miR-618,
hsa-miR-619-5p, hsa-miR-624-5p, hsa-miR-625-3p, hsa-miR-625-5p, hsa-miR-627-3p, hsa-miR-627-5p, hsa-miR-628-3p, hsa-miR-628-5p, hsa-miR-629-3p, hsa-miR-629-5p, hsa-miR-636, hsa-miR-641, hsa-miR-642a-3p, hsa-miR-642a-5p, hsa-miR-643, hsa-miR-6500-3p, hsa-miR-6509-5p, hsa-miR-651-5p, hsa-miR-6510-3p, hsa-miR-6511a-3p, hsa-miR-6511a-5p, hsa-miR-6511b-3p, hsa-miR-6511b-5p, hsa-miR-6513-3p, hsa-miR-6515-5p,
hsa-miR-6516-3p, hsa-miR-6516-5p, hsa-miR-652-3p, hsa-miR-652-5p, hsa-miR-654-3p, hsa-miR-655-3p, hsa-miR-656-3p, hsa-miR-656-5p, hsa-miR-658, hsa-miR-659-5p, hsa-miR-660-3p, hsa-miR-660-5p, hsa-miR-663a, hsa-miR-663b, hsa-miR-664a-3p, hsa-miR-664a-5p, hsa-miR-664b-3p, hsa-miR-664b-5p, hsa-miR-665, hsa-miR-668-3p, hsa-miR-671-3p, hsa-miR-671-5p, hsa-miR-6716-3p, hsa-miR-6724-5p, hsa-miR-6729-5p,
hsa-miR-6734-5p, hsa-miR-6740-5p, hsa-miR-6746-5p, hsa-miR-6747-5p, hsa-miR-675-3p, hsa-miR-675-5p, hsa-miR-6750-5p, hsa-miR-6753-3p, hsa-miR-6753-5p, hsa-miR-676-3p, hsa-miR-6763-5p, hsa-miR-6764-5p, hsa-miR-6769b-3p, hsa-miR-6777-5p, hsa-miR-6785-5p, hsa-miR-6789-5p, hsa-miR-6806-3p, hsa-miR-6821-5p, hsa-miR-6826-5p, hsa-miR-6839-5p, hsa-miR-6842-3p, hsa-miR-6847-5p, hsa-miR-6850-5p, hsa-miR-6858-3p, hsa-miR-6858-5p,
hsa-miR-6859-5p, hsa-miR-6866-5p, hsa-miR-6870-5p, hsa-miR-6873-3p, hsa-miR-6875-5p, hsa-miR-6877-5p, hsa-miR-7-1-3p, hsa-miR-7-5p, hsa-miR-708-3p, hsa-miR-708-5p, hsa-miR-7107-5p, hsa-miR-7108-5p, hsa-miR-7110-3p, hsa-miR-744-3p, hsa-miR-744-5p, hsa-miR-758-3p, hsa-miR-760, hsa-miR-765, hsa-miR-766-3p, hsa-miR-766-5p, hsa-miR-767-5p, hsa-miR-769-3p, hsa-miR-769-5p, hsa-miR-7704, hsa-miR-7705,
hsa-miR-7706, hsa-miR-7843-3p, hsa-miR-7847-3p, hsa-miR-7850-5p, hsa-miR-7851-3p, hsa-miR-7974, hsa-miR-7976, hsa-miR-7977, hsa-miR-8485, hsa-miR-873-3p, hsa-miR-873-5p, hsa-miR-874-3p, hsa-miR-874-5p, hsa-miR-876-3p, hsa-miR-877-3p, hsa-miR-877-5p, hsa-miR-885-3p, hsa-miR-885-5p, hsa-miR-887-3p, hsa-miR-887-5p, hsa-miR-889-3p, hsa-miR-891a-5p, hsa-miR-9-3p, hsa-miR-9-5p, hsa-miR-92a-1-5p,
hsa-miR-92a-3p, hsa-miR-92b-3p, hsa-miR-92b-5p, hsa-miR-93-3p, hsa-miR-93-5p, hsa-miR-934, hsa-miR-935, hsa-miR-937-3p, hsa-miR-939-5p, hsa-miR-940, hsa-miR-941, hsa-miR-942-3p, hsa-miR-942-5p, hsa-miR-943, hsa-miR-944, hsa-miR-95-3p, hsa-miR-96-5p, hsa-miR-98-3p, hsa-miR-98-5p, hsa-miR-99a-3p, hsa-miR-99a-5p, hsa-miR-99b-3p, hsa-miR-99b-5p
